microRNA set: RP11-58B17.1
Species: Homo sapiens
Database: miEAA, NPInter mature

microRNAs (1):
- hsa-miR-106a-3p
